chondroitin sulfate metabolic process (GO:0030204)
Drosophila melanogaster, FlyEnrichr library GO Biological Process GeneRIF Predicted zscore

Set type: genes predicted for the term from their co-expression with genes already linked to it

Genes (73):
- 18w (18 wheeler)
- ab (abrupt)
- AGO1 (Argonaute-1)
- bab2 (bric a brac 2)
- bou (boudin)
- bowl (brother of odd with entrails limited)
- CadN (Cadherin-N)
- ci (cubitus interruptus)
- Cip4 (Cdc42-interacting protein 4)
- Cirl (Calcium-independent receptor for alpha-latrotoxin)
- comm (commissureless)
- CRMP (Collapsin Response Mediator Protein)
- dally (division abnormally delayed)
- drl (derailed)
- EcR (Ecdysone receptor)
- ed (echinoid)
- Eip75B (Ecdysone-induced protein 75B)
- emc (extra macrochaetae)
- Eph (Eph receptor tyrosine kinase)
- esn (espinas)
- Fas2 (Fasciclin 2)
- Fas3 (Fasciclin 3)
- fng (fringe)
- fra (frazzled)
- fz2 (frizzled 2)
- grn (grain)
- hbs (hibris)
- Hr3 (Hormone receptor 3)
- hth (homothorax)
- Inx2 (Innexin 2)
- jing (jing)
- Khc-73 (Kinesin heavy chain 73)
- kug (kugelei)
- Lrt (Leucine-rich tendon-specific protein)
- mirr (mirror)
- mthl5 (methuselah-like 5)
- N (Notch)
- NetB (Netrin-B)
- nkd (naked cuticle)
- noc (no ocelli)
- Nrg (Neuroglian)
- Nrx-IV (Neurexin IV)
- ogre (optic ganglion reduced)
- pk (prickle)
- PlexB (Plexin B)
- ptc (patched)
- Pvf3 (PDGF- and VEGF-related factor 3)
- pyd (polychaetoid)
- robo2 (roundabout 2)
- rst (roughest)
- sano (serrano)
- sd (scalloped)
- Sema1a (Semaphorin 1a)
- Sema2b (Semaphorin 2b)
- shakB (shaking B)
- sick (sickie)
- side (sidestep)
- sinu (sinuous)
- sns (sticks and stones)
- Src42A (Src oncogene at 42A)
- stan (starry night)
- tara (taranis)
- TBPH (TAR DNA-binding protein-43 homolog)
- Ten-a (Tenascin accessory)
- ths (thisbe)
- Toll-7 (Toll-7)
- Tollo (tollo)
- trn (tartan)
- unc-13 (unc-13)
- unc-5 (unc-5)
- vn (vein)
- wg (wingless)
- Wnt5 (Wnt oncogene analog 5)
